Organism: Homo sapiens
Source: GenCC gene-disease validity submissions

Genes (14):
- ACD (ACD shelterin complex subunit and telomerase recruitment factor): supportive (autosomal dominant, Orphanet) PMID:25205116
- CTC1 (CST telomere replication complex component 1): supportive (autosomal dominant, Orphanet) PMID:20301779 PMID:22532422; definitive (autosomal recessive, G2P) PMID:22532422
- DKC1 (dyskerin pseudouridine synthase 1): supportive (autosomal dominant, Orphanet) PMID:20301779
- NHP2 (NHP2 ribonucleoprotein): supportive (autosomal dominant, Orphanet) PMID:20301779
- NOP10 (NOP10 ribonucleoprotein): supportive (autosomal dominant, Orphanet) PMID:20301779
- NPM1 (nucleophosmin 1): supportive (autosomal dominant, Orphanet) PMID:31570891; strong (autosomal dominant, G2P) PMID:31570891; strong (autosomal dominant, PanelApp Australia) PMID:31570891
- PARN (poly(A)-specific ribonuclease): supportive (autosomal dominant, Orphanet) PMID:25893599
- RTEL1 (regulator of telomere elongation helicase 1): supportive (autosomal dominant, Orphanet) PMID:23453664
- TERC (telomerase RNA component): supportive (autosomal dominant, Orphanet) PMID:20301779
- TERT (telomerase reverse transcriptase): supportive (autosomal dominant, Orphanet) PMID:20301779
- TINF2 (TERF1 interacting nuclear factor 2): supportive (autosomal dominant, Orphanet) PMID:20301779
- TYMS (thymidylate synthetase): supportive (autosomal dominant, Orphanet) PMID:35931051
- USB1 (U6 snRNA biogenesis phosphodiesterase 1): supportive (autosomal dominant, Orphanet) PMID:20817924 PMID:22160078
- WRAP53 (WD repeat containing antisense to TP53): supportive (autosomal dominant, Orphanet) PMID:20301779

Disease: dyskeratosis congenita
Identifier: MONDO:0015780
